Organism: Homo sapiens
Source: miEAA, miRPathDB GO Biological process mature

microRNAs (36):
- hsa-miR-1-3p
- hsa-miR-124-3p
- hsa-miR-126-3p
- hsa-miR-128-1-5p
- hsa-miR-135a-5p
- hsa-miR-144-5p
- hsa-miR-145-5p
- hsa-miR-146a-5p
- hsa-miR-148a-3p
- hsa-miR-152-3p
- hsa-miR-153-3p
- hsa-miR-155-5p
- hsa-miR-182-5p
- hsa-miR-199a-5p
- hsa-miR-200a-3p
- hsa-miR-200b-3p
- hsa-miR-200c-3p
- hsa-miR-203a-3p
- hsa-miR-205-5p
- hsa-miR-206
- hsa-miR-22-3p
- hsa-miR-23a-3p
- hsa-miR-27a-5p
- hsa-miR-296-5p
- hsa-miR-29a-3p
- hsa-miR-29c-3p
- hsa-miR-300
- hsa-miR-31-5p
- hsa-miR-451a
- hsa-miR-4799-5p
- hsa-miR-5003-5p
- hsa-miR-506-3p
- hsa-miR-574-3p
- hsa-miR-638
- hsa-miR-6825-5p
- hsa-miR-9-5p

microRNA set: regulation of cell junction assembly
